Transcription factor: FIZ1 (FLT3 interacting zinc finger 1)
Species: Homo sapiens
Database: ChEA3 tissue library, colon
Content: genes co-expressed with the factor in samples of this tissue

Co-expressed genes (300):
TMUB1 SCAF1 METTL26 BABAM1 POLR2E TARBP2 TELO2 MED16 WDR18 SLC75A1 LYPLA2 DPM2 ZNF580 UBALD1 PRPF19 URM1 MRPL2 AKT1S1 UBQLN4 NDOR1 DDX49 RPUSD1 TBCB MRM1 ZNF787
PIAS4 SSH3 SF3A2 MRPL12 GTF3C5 B3GAT3 HAUS7 SNAPC2 YDJC MRPL11 RIN1 MRPL43 DOHH JOSD2 KXD1 CLPTM1 MED25 STK11IP UBL4A RPP25L RANBP3 ZBTB45 STOML2 BRMS1 ADRM1
ZNF574 CDK9 TRMT2A E4F1 STXBP2 TSSC4 MAP1S DDX56 PIK3R2 ZFYVE19 NELFE ZFPL1 EXOSC5 PAM16 SNX8 DOK1 XRCC1 UBE2I NUP62 CDPF1 MED22 WASH3P TIMM13 PPAN STK16
ARAF COPS7A METTL13 COA4 USB1 PPCDC REEP4 PSMD8 SIRT7 RNF25 RABGGTA SPSB3 MIEN1 SLC61A1 CPSF7 DCAF15 SAMD10 GPANK1 C20orf96 MOSPD3 CPSF4 JMJD7 PEX16 KDELR1 SMG9
TPGS1 TUSC2 ZDHHC12 ALG3 MRPL23 ZNF692 NDUFB10 UQCC3 BORCS8-MEF2B ZBTB17 DHX16 SNRPA EWSR1 NDUFB11 UBL7 MAPKAPK3 MROH1 GAR1 POLR2I ZNF687 CTDP1 EIF2B1 CMTM7 MLST8 PGAP2
CARD19 RNASEH2C FBXO46 TRABD ZNF784 RAB11B NHP2 CHMP6 ISOC2 PEX14 GGA3 BANF1 SF3B5 PIN1 MRPL34 SPATA2L NTHL1 RAD23A PSMD4 DDX41 DRAP1 DGUOK PMF1 PRXL2B DGCR6L
DCAKD SNU13 CIAO3 TRPT1 TRAPPC14 LIME1 GPR137 PPDPF GLI4 IDH3G IQSEC2 OTUB1 TIMM10 PICK1 RBX1 ATP6AP1 PSMB6 RTL8A PPP1R7 TMEM143 LMAN2L CHLSN ZNF775 JMJD8 FLAD1
REXO4 WDR83OS GARIN5A MIIP SPHK2 DTNBP1 UBE2C SLC10A3 USF1 NELFCD MTG1 COPE ZNF672 BLOC1S4 TBC1D10A STX5 C1orf122 C8orf82 TBP RNASEK TWF2 GSS ZNF232 PRCC CHCHD1
PFN1 DYNC2I2 SURF1 YIPF2 FBXL6 TP53I13 CCDC159 NDUFS5 ABHD8 COMMD7 RANGRF AIFM2 NDUFA11 CHTF18 TTLL4 NRF1 ACOT8 NUDT2 TMEM187 ZNF408 COG4 AUP1 TCHP TSTD1 NOL7
UBE2E2 ZFAND2B NPRL2 RP11-196G11.1 NDUFS3 DMAC1 DUS3L SLC25A11 OSGIN1 BACC1 PRKAR1B HTRA2 NDUFA3 FKBP2 ATP5MC2 MCAT SGSM3 ATAT1 EIF4EBP1 TRMT1 ZNF691 DDA1 TRIP4 DYNLRB1 PPOX
MRFAP1L1 MAP1LC3A HMOX2 MIF4GD NFKBIB RBM42 ZFP64 CDCA3 CBLC KIF22 ABCC11 FHOD1 AARSD1 TMEM177 COPZ1 ARL6IP6 RNF5 C19orf53 GNG5 SUPT5H UQCC5 GMPPA KCTD13 DPH7 CTC-487M23.8
C1orf174 CENPM PRSS3 TMEM69 FXYD5 ZNF282 ADGRF3 PANK4 COMMD5 GALT DDX12P RAB7A SGTA CCDC61 COPS9 NDUFA8 AP2S1 NABP2 CDK2AP2 EMC4 SLC25A10 TBL3 PIH1D1 SLC35H1 NEDD8
